Set: Monkeypox virus Zaire-96-I-16 ankyrin-like protein (gene: D7L)
Species: Homo sapiens
Database: Enrichr library Virus-Host PPI P-HIPSTer 2020
Set type: human proteins that interact, or are predicted to interact, with a virus or viral protein
Resource: http://phipster.org/

Genes (455):
A8MQB9, A8MYG8, ABTB1, ABTB2, ABTB3, ACAP1, ACAP2, ACAP3, ACBD6, AGAP1, AGAP11, AGAP2, AGAP3, AGAP4, AGAP5, AGAP6, AGAP7P, AKT1, ANK1, ANK2, ANK3, ANKAR, ANKDD1A, ANKDD1B, ANKEF1,
ANKFN1, ANKFY1, ANKHD1, ANKIB1, ANKK1, ANKLE1, ANKLE2, ANKMY1, ANKMY2, ANKRA2, ANKRD1, ANKRD10, ANKRD11, ANKRD12, ANKRD13A, ANKRD13B, ANKRD13C, ANKRD16, ANKRD17, ANKRD18A, ANKRD18B, ANKRD19P, ANKRD2, ANKRD20A1, ANKRD20A2P,
ANKRD20A3P, ANKRD20A4P, ANKRD20A5P, ANKRD20A8P, ANKRD22, ANKRD23, ANKRD24, ANKRD26, ANKRD26P1, ANKRD27, ANKRD28, ANKRD29, ANKRD30A, ANKRD30B, ANKRD30BL, ANKRD31, ANKRD33, ANKRD33B, ANKRD34A, ANKRD34B, ANKRD34C, ANKRD35, ANKRD36, ANKRD36B, ANKRD36C,
ANKRD37, ANKRD39, ANKRD40, ANKRD42, ANKRD44, ANKRD45, ANKRD46, ANKRD49, ANKRD50, ANKRD52, ANKRD53, ANKRD54, ANKRD55, ANKRD6, ANKRD60, ANKRD61, ANKRD62, ANKRD63, ANKRD65, ANKRD66, ANKRD7, ANKRD9, ANKS1A, ANKS1B, ANKS3,
ANKS4B, ANKS6, ANKZF1, APP, ASAP1, ASAP2, ASAP3, ASB1, ASB10, ASB11, ASB12, ASB13, ASB14, ASB15, ASB16, ASB18, ASB2, ASB3, ASB4, ASB5, ASB6, ASB7, ASB8, ASB9, ASPG,
ASZ1, ATM, AURKA, AURKC, BAG3, BANK1, BARD1, BCL3, BCOR, BCORL1, BRCA1, BRSK1, CAMTA1, CAMTA2, CASKIN1, CASKIN2, CASP10, CASP14, CASP2, CASP3, CASP4, CASP5, CASP7, CASP8, CASP9,
CCDC144A, CCDC144CP, CDC42BPG, CDK1, CDK11B, CDK15, CDK2, CDK20, CDK4, CDK6, CDK9, CDKL1, CDKN2A, CDKN2B, CDKN2C, CDKN2D, CHFR, CHUK, CIT, CLIP3, CLIP4, CLK1, CLK4, CLPB, CSNK1A1,
CSNK1D, CSNK1E, CSNK2A1, CSNK2A2, CTTNBP2, CUL3, DAPK1, DAPK3, DCLK3, DDR2, DGKI, DGKZ, DTX4, DYRK1A, DZANK1, EGFR, EHMT1, EHMT2, EP300, ERBB2, ERBB3, ERBB4, ERF, ESPN, ESPNL,
ESR1, ETS1, FANK1, FEM1A, FEM1B, FEM1C, FHL2, FN1, FYN, GABPB1, GABPB2, GATA6, GIT2, GLS, GLS2, GPANK1, GRB2, GRK1, GRK2, GRK5, GSK3A, GSK3B, HACE1, HECTD1, HIPK1,
HIPK4, HSPA4, HSPA5, HSPA8, IBTK, IGF1R, IKBKB, ILK, INVS, IRAK1, IRAK2, KANK1, KANK2, KANK3, KANK4, KIAA1217, KIDINS220, KRIT1, LATS1, LILRB2, LIMS2, LMCD1, LRRK1, LRRK2, MAP3K1,
MAP3K13, MAP3K6, MAPK1, MAPK10, MAPK14, MAPK3, MAPK4, MAPK7, MAPK8, MAST1, MAST3, MAST4, MELK, MIB1, MIB2, MINK1, MPHOSPH8, MSN, MTPN, MYO16, MYO3B, NDUFA9, NEK10, NEK4, NEK9,
NFAT5, NFATC3, NFATC4, NFKB1, NFKB2, NFKBIA, NFKBIB, NFKBID, NFKBIE, NFKBIL1, NFKBIZ, NLK, NOTCH1, NOTCH2, NOTCH3, NOTCH4, NRARP, NUDT12, OBI1, OSBPL1A, OSTF1, PAICS, PAK1, PAK2, PAK3,
PCGF6, PDPK1, PDPK2P, PEX10, PHKG2, PIK3AP1, PLA2G6, PLEC, PLK1, PLK2, PLK3, PNCK, POLR1G, POTEA, POTEB, POTEB2, POTEC, POTED, POTEE, POTEF, POTEG, POTEH, POTEI, POTEJ, POTEM,
PPP1CA, PPP1CB, PPP1CC, PPP1R12A, PPP1R12B, PPP1R12C, PPP1R13B, PPP1R16A, PPP1R16B, PPP1R27, PPP2CA, PRICKLE1, PRICKLE2, PRKAA1, PRKACA, PRKACB, PRKACG, PRKCA, PRKCD, PRKCE, PRKCI, PRKCQ, PRKG2, PRKX, PRKY,
PSKH1, PSMC1, PSMD10, PXN, Q5SRD3, Q5T2P9, RAD23B, RAG1, RAI14, RBBP6, RBPJ, REL, RELA, RELB, RFXANK, RIPK4, RNASEL, RNF10, RNF113B, RNF135, RNF5, RPS3, RPS6KA1, RPS6KA4, SBK2,
SFN, SH3GL3, SHANK1, SHANK3, SIK3, SLF1, SNCAIP, SNRK, SOWAHA, SOWAHB, SOWAHC, SOWAHD, SRC, SRPK2, STAT1, STAT3, STK17A, STK24, STK25, STK32A, STK32C, STK4, TANC1, TANC2, TEX14,
TNKS, TNKS2, TNNI3K, TONSL, TP53, TP53BP2, TRANK1, TRIB3, TRIM28, TRIM5, TRIM73, TRIO, TRPA1, TRPC1, TRPC4, TRPC5, TRPC6, TRPC7, TRPV2, TRPV3, TRPV5, TRPV6, TSSK3, TUBA1A, TUBA1B,
TUBA1C, TUBA3C, TUBA3E, TUBA4A, TUBA4B, TUBA8, TUBB, TUBB2A, TUBB2B, TUBB3, TUBB4A, TUBB4B, TUBB6, TUBB8, UACA, UBC, UBD, USH1G, VAMP7, VARS1, VCAM1, WTIP, YWHAB, YWHAE, YWHAG,
YWHAH, YWHAQ, YWHAZ, ZDHHC13, ZDHHC17
